pentose-phosphate shunt, non-oxidative branch
Xenopus laevis, Gene Ontology annotations

The branch of the pentose-phosphate shunt which does not involve oxidation reactions. It comprises a series of sugar phosphate interconversions, starting with ribulose 5-P and producing fructose 6-P and glyceraldehyde 3-P.

Identifier: GO:0009052
Synonyms: pentose phosphate pathway, non-oxidative branch; pentose phosphate shunt, non-oxidative branch; pentose-phosphate pathway, non-oxidative branch
Parent terms: is a generation of precursor metabolites and energy; is a glyceraldehyde-3-phosphate metabolic process; part of pentose-phosphate shunt
Aspect: biological process
Evidence codes: IEA electronic annotation

Genes annotated directly (1):
- rpia.L (ribose 5-phosphate isomerase A L homeolog): acts upstream of or within, IEA
